# vitamin D 25-hydroxylase activity

Organism: Xenopus laevis
Source: Gene Ontology annotations
Aspect: molecular function
Evidence codes: IEA electronic annotation

Catalysis of the reaction: calciol (vitamin D3) + reduced [NADPH--hemoprotein reductase] + O2 = calcidiol + oxidized [NADPH--hemoprotein reductase] + H2O + H+.

Genes annotated directly (1):
- cyp2r1.L (cytochrome P450 family 2 subfamily R member 1 L homeolog): enables, IEA

Identifier: GO:0030343
Synonyms: cholecalciferol 25-hydroxylase activity; vitamin D3 25-hydroxylase activity
Parent terms: is a steroid hydroxylase activity
